# chondroitin sulfate biosynthetic process (GO:0030206)

Organism: Drosophila melanogaster
Source: FlyEnrichr library GO Biological Process GeneRIF
Set type: genes linked to the term through PubMed papers that mention both

Genes (10):
- beta4GalT7 (beta-4-galactosyltransferase 7)
- Hs2st (Heparan sulfate 2-O-sulfotransferase)
- sli (slit)
- Mp (Multiplexin)
- kon (kon-tiki)
- if (inflated)
- pip (pipe)
- 192347
- Sdc (Syndecan)
- robo1 (roundabout 1)
